Organism: Homo sapiens
Source: Harmonizome dataset TargetScan Predicted Nonconserved microRNA Targets
Set type: microRNA
Association: target gene-microRNA associations predicted using nonconserved miRNA seed sequences
Measurement: association by computational motif search

Genes (373):
TRAPPC2, CENPS-CORT, ERCC6L2, MARCHF1, UTP15, DHCR7, CTSZ, TRIM10, SLAMF7, SMIM18, ZNF492, ZNF98, ZNF749, ZNF14, TMSB4Y, AZI2, EFHB, MAPK9, CORT, PAFAH1B1, APLN, AGO3, NUDT11, TRIM38, SLC22A2,
VPS13A, SMURF2, CYRIA, ZNF606, LRATD2, RAC1, FZD6, CCR2, ATAD5, SPATA6, ECPAS, AK4, BRAP, GOLGA6A, MRPL48, LCORL, ARSD, RSAD2, TGFBRAP1, ZNF785, ATP11C, RNF217, GOLGA6B, AMPH, GPR39,
ZNF573, ZNF254, SLC12A3, ZNF195, SYT16, ZHX3, IL1R1, STX17, TMPRSS4, RIPOR3, OR2C3, PPIE, HASPIN, GARIN6, MINDY3, KRT18, TCHH, FFAR4, RSPO1, PPP1R3B, PLEKHA2, TFDP3, SAMD9, ZNF326, GALK2,
P2RY6, AHI1, CTBP2, KIF13B, SC5D, MYO5B, POLR3GL, APBB1IP, LCT, TFDP1, CYCS, FLG2, HIPK1, FGF14, GIMAP1, TMEM182, USP43, PTCHD4, NSD2, BRAF, ZNF701, RNF14, ZNF665, NUP50, ULBP2,
TIGD6, DMC1, SCRN1, SLFN13, PSMD7, ZFYVE27, TMEM233, EMILIN3, ZNF587, GOLGA6D, INVS, TRMT10A, TRMT5, GALNT16, ZNF12, HMX2, IGSF5, CNOT4, FGF13, COL17A1, GIT2, GALE, ARMC1, WASHC4, ZNF655,
ZNF552, RABL6, SAMD9L, NEDD4, FBXO34, SEC22A, GOLGA6L1, ZNF586, RBM47, ZNF814, DAD1, UPF3A, LMAN2L, CHODL, NFIB, MYO1B, ABCC5, SLC2A11, DGCR6L, TMEM245, FGF21, FKTN, MAP3K1, ZSCAN12, GOLGA6L6,
RBM25, DGCR6, VSTM4, UGT3A1, HK2, WFDC5, EPGN, VAV3, DOCK3, CCDC14, LZTFL1, L1TD1, PINK1, B4GALT5, PLPP5, ZNF175, SH2D3A, CDH13, NDUFA5, RS1, PLCL1, AIFM1, ZNF615, SLC30A1, NLGN4X,
MMAA, ZNF135, RAD9B, CCDC172, EPPIN, LETMD1, HSPA1L, CD8B, CLK2, WARS1, ATL1, DNAJC10, MAP3K8, HSBP1, CYB5D1, PEX10, RCCD1, CHM, CPT1A, PPBP, ZSCAN2, HAUS1, SYAP1, ZNF100, ALS2CL,
DNPEP, ADAM10, ATF7IP2, IL17A, DIAPH2, FGFBP2, RHOU, ZNF112, MMRN1, RNF114, DMAC1, DR1, LARP6, SNX18, FUT3, ZYG11A, MAP7D3, RHEX, SEC62, CEND1, CRISP1, ATG7, MAGI3, ZNF92, SRSF4,
GJA1, MXRA7, KCMF1, ZNF257, OPCML, KRIT1, CEP57L1, AKAP5, WRNIP1, ZNF766, C17orf75, BORA, MORC1, ARHGAP39, MYLK, PCDHGB7, FN1, AKAP11, PABIR3, NPY5R, FAM241A, NLGN4Y, TRIM65, CCDC125, RUFY3,
ZNF24, NR2E3, FOXO1, VIP, TMX1, UBFD1, ATP6V0A1, CFI, LYZL4, TSTD2, MCM9, ZNF641, EMB, KDM4D, CEP85L, HCN1, STX12, WNT8A, ASIC5, ZNF519, GDE1, TMEM98, LSM14A, CAPN9, TMEM40,
SPTLC3, BCL2L11, ENHO, RAG1, ZNF398, SPTSSB, UBA6, USP33, COCH, ANKRD13C, ASPN, MAL2, CNKSR2, STMP1, TCF21, SIK3, APEX1, KCNMA1, COBL, PDE6H, DGAT2L6, RDH12, FBXO33, ETNK1, TMEM70,
PKD1L1, ERAP2, KCNJ14, TMEM268, TERF2IP, TPD52L2, KRT10, LHX6, CPNE4, ZFR2, NAIP, BPNT1, PI3, RUFY2, NIN, THUMPD3, AHNAK, RIMOC1, SSX7, ZNF662, NME9, GPANK1, TRIM37, PRKG1, DMTN,
URGCP, POPDC1, CHST6, PILRB, KCTD4, RPS6KC1, NTRK2, PIGK, KRT10-AS1, ZNF776, DNM3, PIGC, TAC3, LIAT1, PRRG1, INPP5D, ARFGAP3, LHX1, CD300E, CLIP4, TSC22D1, TTBK2, TMEM161B, C1orf74, PANK3,
MAP7, AVPR1A, EPB41L4B, DARS2, SMPX, ARHGEF9, ST13, IL7R, CEP44, ORAI3, ARK2N, FRS2, SCRN3, SQOR, ORMDL1, PIK3C2A, ZNF22, SLC25A27, CEP192, PRDM10, PLEK2, SUCNR1, HNRNPA3

Gene set: hsa-miR-4680-5p
Link: http://www.targetscan.org/cgi-bin/targetscan/vert_70/targetscan.cgi?mirg=hsa-miR-4680-5p
